Factor: SOX6 (SRY-box transcription factor 6)
Organism: Homo sapiens
Source: ChIP-Atlas target genes
Method: ChIP-seq peaks within 1 kb of the transcription start site, averaged over public experiments; at most 1,000 genes are listed

Genes ranked by mean peak score (1000):
ZNF292, MTF2, PTMA, GSN, TSPYL4, DSE, GPSM3, CPQ, CEP63, ANAPC13, NPAS4, C3orf86P, G3BP2, ARID2, ETV6, IL15RA, EEIG1, ATP2C1, CHN2, SNAPC3, CD55, KRTAP3-1, LRMDA, MYH7, GFOD1,
SLC7A5, DKK1, TRIM74, HEBP2, PPARGC1A, SLC45A4, FGA, BMF, ACSL1, F11, SERPINA7, HP, SERPINA11, SVIL, HSD17B11, WDR36, NFE2, NCOA7, SLC51B, XKR7, SOX6, PAIP2, ST6GAL1, VILL, PGC,
IQSEC3, TRIM50, SYNCRIP, FAM186A, SPDYE14, SPDYE10, CCDC116, YJU2B, FGL1, CRKL, RNF19A, ZBTB38, TMCO2, RBMS1, PERCC1, MOB1B, ARHGAP24, CLP1, PHF10, HAL, IL1RN, AHCY, FAM227A, CBY1, MED23,
SERPINF1, SOS1, ETV4, CUEDC1, RASSF10, ACOX2, CCL20, MRGPRX3, CELSR3, ISL2, PPFIBP2, KIFC3, TANK, ETFB, TTI2, SETMAR, TMBIM1, KDM3A, IRF9, SIRT1, PIM1, DHCR24, H4C12, MAN2A2, WDR74,
ELMO1, ZNF451, F2, GP1BB, SCD, SHF, CCDC43, GREB1, FBXL19, SEC14L4, FUT5, MRPS31, RNF43, SERPINE1, AJUBA, PRAME, SLC33A1, TBL1X, SFSWAP, RPL27, NRARP, XRN2, NUF2, ZSCAN31, GARS1,
SLC7A11, HNMT, AGXT, H2BC15, H2AC15, MAGI1, ZCCHC14, NRL, DCAF11, MIDEAS, CPVL, ACSM1, SLC7A2, HMGB1, PLSCR2, KIAA1586, OSER1, KDM1A, MGST2, RHBDD1, BTNL10P, ZNF84, IQGAP2, BRPF1, DCP1A,
KIFBP, METTL9, PAXBP1, TFR2, PCYT2, ABCG1, IFT38, PAFAH2, TIGD2, SPATA12, INSM2, NEURL2, CTSA, TRIB1, WTAP, SOD2, ATP5MC2, CCDC88A, STEAP2, HPR, PCK1, VTA1, NMBR, KIAA0232, CBS,
PEX3, HPN, ADAT2, NME1-NME2, NME1, SETD1A, PCGF5, SPTBN1, RMND1, DCPH1, MARCHF2, ARHGAP45, PPP1R37, BKGD, TTC3, HBP1, MRPL40, HIRA, CDC73, H4C2, ZNF184, BAIAP2, SPAST, TNFRSF21, H4C15,
H4C14, CYTH2, NEK2, IFRD1, CXCL2, SH3D19, ZNF3, ZSCAN9, H4C3, TXNIP, CASC3, ZBTB45, NUP107, VCPKMT, TCAF2, VAT1, CPLX2, PKP4, ZSCAN2, OGT, TRIP4, SCAND1, SAMD4A, EIF1AX, NR1D1,
NR0B2, BNIP3L, SF3B6, FAM228B, RPS7, ABCC6, FOXN2, STAT3, NFE2L2, KLK13, NOL7, TBX6, TIMM22, SRSF7, USPL1, DHX8, CABLES2, CCDC148, SLC25A36, TMEM9, KHDRBS1, FAM227B, DTWD1, PUS10, PEX13,
CD2BP2, SF3A3, RBM45, MTRNR2L2, TF, HECTD1, LARP1, IDH1, HERPUD2, DIAPH1, BSDC1, CCN2, CCDC83, YAP1, SDCCAG8, CEP170, POLR3E, MRPS23, LYZ, USP54, NDUFC2-KCTD14, NDUFC2, EFNA1, AURKAIP1, MTIF2,
DSP, SINHCAF, FRAT2, ZCCHC3, MOB4, MRPL38, MAF, ANAPC15, ARHGEF10L, LYL1, ASF1A, PIP4P1, DCLRE1B, AP4B1, HTR5A, PSMD9, HPD, HILPDA, WASHC2C, ROBO4, NRSN2, ZNF57, IRS1, IPO4, NFILZ,
NOL11, FCGR2A, TTC31, POLR2J3, DAGLB, ZBTB40, RAB5A, EFHB, TNFRSF19, STX16, SEPTIN9, GORASP2, RASSF5, TRMT2A, RANBP1, ARSB, SERPINB9, KANSL3, UBFD1, EARS2, OPA1, RAB37, SELENOP, BDH1, UCHL5,
SNX17, RO60, RCL1, EIF2B4, RWDD1, PLEKHM3, USP9X, LRRC59, FOXP1, PIKFYVE, DNASE1, YARS1, S100PBP, AGT, DYNLT2, ERMARD, PPOX, HPCAL1, NCOA4, CD59, DDX18, FRAT1, PGBD2, NADK, CSTF1,
AURKA, MAL2, HIF1A, VTN, CMSS1, TATDN3, NSL1, NHLRC1, ERRFI1, AIFM2, ST7, HSD17B4, MDK, MRPL44, H4C8, SPATA2, IL1R1, CFAP107, PCBP2, NDUFS7, DNAJB2, NCOA3, APOA1, ZCCHC4, SSBP1,
TBL3, DRG2, FAM120B, CSRNP2, TRMO, ZNF444, ACYP2, SLC35E2A, MAPKAPK3, CISH, CCDC107, C10orf53, FASTKD1, SCAF11, EIF2D, USP32, VNN3P, TMCC1, ACSL5, KDM2A, RFX1, UQCRQ, GDF9, PLAAT5, ST18,
STAT1, RPS3A, RSPH3, CNKSR3, PSMD3, MARCHF7, SRSF4, AQP10, MATCAP1, H4C4, CCNC, TOMM20, CTNNB1, PTP4A1, INTS12, GSTCD, MRPS18C, HELQ, GTF2H2C_2, PPP1R18, MAOB, H4C11, UTP14C, SNRPE, ACTR3,
TSLIG1, VWA7, RBBP4, PIPOX, BACH1, RBBP5, COMMD2, PSMF1, TIPARP, SRP14, AGO1, FRG1, TRIB3, MLXIPL, SIK2, GYPB, UBE2Q1, TOP3B, TSSC4, NUP214, PPP6R1, GTF2H2C, CDC14B, LOX, VMP1,
PTRH2, SMARCD2, CX3CL1, AARS2, TDRD7, FITM2, TP53I3, PI16, A2M, FZD1, DDX3X, SNX27, EEF2K, KIF15, KIAA1143, UROC1, CCNL1, MOGAT1, GSTA4, DDIT4, ANKS4B, SCN9A, USP15, DTD2, ATP7B,
ALG11, PPARD, PLEKHJ1, CHGB, ATP6V0E1, NKD1, MTRNR2L8, ERI1, SCFD1, STX7, PELATON, UTP3, DDX1, CP, SLC44A1, DPY19L4, SCAP, KATNA1, ZNRF1, GTF2H2, CCNG2, SECISBP2L, HARBI1, ATG13, TMCO6,
DHRS3, ATR, CPB2, AGMAT, TJP2, TIGD1, FABP1, EIF4E2, ADAP1, SARM1, CCAR2, TMEM242, IST1, COPS4, PRMT5, SH2B1, SDHAF3, THAP5, DNAJB9, ZSCAN30, FRA10AC1, EFTUD2, DNAAF19, HNRNPD, LZTR1,
AP3S2, STK38, RAB5IF, NID1, RPL37, POLDIP3, CEP120, LEAP2, PGRMC2, PCGF2, NPAT, ATM, CEP85L, ETFDH, C4orf46, DAAM1, CRK, ARL6IP1, SLC25A37, EGR3, PTPN4, PPIP5K2, GIN1, ABCF1, SLC24A1,
INTS14, SLC22A23, RBM28, CAMK2D, ARL1, PPM1H, MANSC1, DCAF10, NDUFAF5, ESF1, ITPK1, PDE4D, C6orf89, ASB6, EPRS1, ARHGEF12, ZNF391, TCP11L2, JAML, PPP4R3B, HSPE1-MOB4, HSPE1, HSPD1, TCF7L2, TNFAIP3,
GLT8D1, MYL6, METTL8, DCAF17, TPRKB, TMEM222, STX18, RANBP2, CPPED1, NUCKS1, CNEP1R1, BRCA1, RFESD, PPIL2, SRSF11, BCL2L2-PABPN1, BCL2L2, LCK, RMDN2, TSN, STK4, HMGN4, SORT1, RAD51AP1, FERRY3,
WWOX, SP5, SH3BGR, UGT2A3, SURF6, SLFN14, DNAH14, SULT1A4, SULT1A3, DBI, C2orf76, TTC39C, TTC23L, DYNLT4, BTBD19, GYPE, FLOT1, RNF149, GOT2, TACO1, CDK4, ADGRG3, TBX3, ERCC5, APOB,
PTCHD4, MPHOSPH6, SNAP29, PSME4, PI4KA, AMBP, RTN4, CRBN, MRPL45, HDAC6, PLS1, ABCA3, TUT1, SAXO1, RRAGA, NUBP1, HIBCH, ESCO1, LOC388282, GADD45G, ANO6, LRRC40, CMTR2, SLC46A1, ISG20,
TGFBR2, CA5A, SEPSECS, OR4F3, OR4F29, OR4F16, RFFL, PARL, HINT3, CALHM5, ZER1, VARS1, TAL1, CAMLG, AHSG, SPHK1, ZNF337, POLD4, SELENOH, GUK1, CCDC174, YTHDC1, SRFBP1, KLHL12, COMMD1,
CCT4, POLG, EIF2B3, ZSCAN12, AP1AR, HEXA, IPO13, PTPN12, KBTBD7, RABGGTA, MTERF1, TMEM230, MINDY2, NFKBIA, CDK5RAP1, ASNS, EXOSC6, PPP6C, ZMPSTE24, PDAP1, MARCHF8, BUD31, TRUB2, COQ4, SLC25A51,
ZNF69, NDUFAF6, HEATR5A, ALS2, PSMC3, NDUFAB1, SLC2A14, ERLIN2, ABCB8, HAAO, FBXW2, MSL2, KCTD5, PLK3, RAF1, PRPF6, PRDX1, UBA52, POLR1H, MYH7B, GSS, CCDC50, CBX2, RPS20, LSM2,
ATF3, RABGAP1L, ZNF397, ZNF76, RPL31, MRPL16, IRF2, HMBS, CBLL1, CASS4, TENT5B, RPS29, POLE4, HACL1, C1GALT1, BTD, ICE2, DDI2, CRLS1, TUFM, HUS1, HTATIP2, COPS8, C18orf32, C21orf58,
ILF3, GTPBP10, C3, SLC25A45, ARHGAP25, INO80B, GZF1, FURIN, B3GAT3, SAR1B, RINT1, LURAP1L, UGGT1, SPATA1, EVI5, CWC25, SEC14L1, PIK3R3, NUS1, LTBR, SORBS2, SERPINA1, EXPH5, UTP25, FBXO38,
C4BPA, BAZ1B, ZNF165, FAM133B, LIN54, PCM1, VPS37A, CNOT7, NUP54, CFAP20, RTL10, GNB1L, DDX41, PARP2, TRIM44, HEMK2, FOXO6, SACK1A, RPS6KC1, WSB1, PC, TMEM123, RPS15, GDF15, L1CAM,
ECI1, C2, OR52A1, RAB17, GMCL1, UBAP2L, LTAP1, GTF3C3, EPB41L4B, TMEM140, RNASEH1, GALK2, P4HA1, CLDN14, RBSN, APOC1, FGD4, NOTCH2NLC, HLTF, GTF2H4, TGIF1, TAF7, KIFC1, CEP350, KNL1,
GSTO1, MTHFD2L, TMC7, FOXQ1, TINAGL1, PSMC4, POLR2C, DSTYK, TMEM170A, GINS1, MIEN1, SRI, IDH3B, APOA2, SNRNP35, CPOX, STT3B, PCIF1, TOR1AIP1, IFNGR1, CNPY3, LDAH, DHX40, SLC39A13, ITGB3BP,
EFCAB7, CALD1, WASHC2A, SLC25A13, YWHAQ, STAU1, GNG4, DDX27, GPBP1, SARAF, YTHDF2, OSBPL6, ERLEC1, ASB3, ZNF425, ZNF398, BARHL1, SMIM14, ZNF764, NDUFS3, KBTBD4, LUC7L2, FMC1-LUC7L2, FMC1, DNAJB12,
ZC3H6, CCDC59, SRP9, NBPF1, GLTPD2, FKBP8, TBCEL-TECTA, TBCEL, POLR3B, ZNF862, USP42, TBC1D19, RPL10A, TPK1, HGS, ARL16, SKIC2, RAB30, NELFE, DHDDS, CAB39, TAMM41, CAPRIN2, SNRPB2, KLHL18,
KIF9, PAK1IP1, NR2F6, C6orf52, ANKRD36C, TMEM101, GFM1, ANPEP, ANGPTL8, ITGB1, SKIDA1, MCOLN1, DDX19B, MAPK1, SGF29, TDP2, MITD1, COPS7A, ACOT13, DR1, DHRS4L2, DPP9, ZFP1, EPS15, TOMM22,
THOC3, ISOC1, SLC26A1, SLC60A2, H2BC8, H2AC8, DNAJC16, ANKRD1, AAR2, VPS29, RAD9B, PPP1R11, DHRS13, ZNF846, STMP1, MBNL2, CDK11A, BOD1L1, TMEM208, FBXL9P, STAT6, RIF1, PPP6R3, CD69, MAZ,
ALG10B, SAAL1, LRRC37A3, ZNF335, MRPS30, CHST13, BLCAP, FBXO8, CEP44, ZSWIM7, ZNF106, TTC19, PMS2, CTR9, AIMP2, CYCS, TMEM248, PARK7, NEDD1, ZNF408, RIOX1, PPIL3, NIF3L1, CERS4, ARHGAP1,
AK3, ZNF23, WDR11, PNPLA8, PICALM, ABT1, RTF2, HERC5, FOXA2, FAM149B1, ECD, DDX46, HBS1L, OLFM1, CHCHD2, BMS1, PHLDA1, METAP1, C4BPB, MBTPS1, HERC1, SRCAP, MFF, LOC730183, TLE3
